Compound: PD230530
Species: Homo sapiens
Database: Probes & Drugs

Targets (20):
- ALDH1A1 (aldehyde dehydrogenase 1 family member A1): biochemical pActivity 4.95
- MEN1 (menin 1): biochemical pActivity 4.68
- TGR: biochemical pActivity 4.95
- RECQL (RecQ like helicase): biochemical pActivity 4.4
- MCL1 (MCL1 apoptosis regulator, BCL2 family member): cellular pActivity 5.04
- FTL (ferritin light chain): biochemical pActivity 5.2
- POLB (DNA polymerase beta): biochemical pActivity 4.8
- FFP: biochemical pActivity 4.3
- RORC (RAR related orphan receptor C): biochemical pActivity 5.28
- PF3D7_1443900: biochemical pActivity 6.67
- BCL2L1 (BCL2 like 1): biochemical pActivity 5.14
- HSP90AA1 (heat shock protein 90 alpha family class A member 1): biochemical pActivity 5.79
- KMT2A (lysine methyltransferase 2A): biochemical pActivity 4.68
- THRB (thyroid hormone receptor beta): biochemical pActivity 4.35
- KDM4E (lysine demethylase 4E): biochemical pActivity 4.75
- MAPT (microtubule associated protein tau): biochemical pActivity 4.75
- NPSR1 (neuropeptide S receptor 1): biochemical pActivity 5.0
- FBXO3 (F-box protein 3): biochemical pActivity 5.2
- HTT (huntingtin): biochemical pActivity 4.9
- BLM (BLM RecQ like helicase): biochemical pActivity 4.8
